GO term: vacuolar proton-transporting V-type ATPase complex assembly
Species: Gallus gallus
Database: Gene Ontology annotations
Description: The aggregation, arrangement and bonding together of a vacuolar proton-transporting V-type ATPase complex, proton-transporting two-sector ATPase complex that couples ATP hydrolysis to the transport of protons across the vacuolar membrane.
Identifier: GO:0070072
Parent terms: is a proton-transporting V-type ATPase complex assembly
Aspect: biological process
Evidence codes: IBA biological aspect of ancestor; IEA electronic annotation; ISA sequence alignment

Genes annotated directly (6):
- TMEM199 (transmembrane protein 199): involved in, IEA
- DMXL1 (Dmx like 1): involved in, IBA
- TM9SF4 (transmembrane 9 superfamily member 4): involved in, IEA
- DMXL2 (Dmx like 2): involved in, IBA
- VMA21 (VMA21 vacuolar H+-ATPase homolog (S. cerevisiae)): involved in, IEA; IBA
- ALDOB (aldolase, fructose-bisphosphate B): involved in, IEA; ISA PMID:2985560
